Organism: Danio rerio
Source: Gene Ontology annotations
Aspect: cellular component
Evidence codes: IBA biological aspect of ancestor

Genes annotated directly (1):
- picalmb (phosphatidylinositol binding clathrin assembly protein b): is active in, IBA

GO term: extrinsic component of presynaptic endocytic zone membrane
The component of the presynaptic endocytic zone membrane consisting of gene products and protein complexes that are loosely bound to one of its surfaces, but not integrated into the hydrophobic region.
Identifier: GO:0098894
Parent terms: is a extrinsic component of presynaptic membrane; part of presynaptic endocytic zone membrane
